Gene list: Increased Response Of Heart To Induced Stress MP:0004485
Species: Mus musculus
Database: Enrichr library MGI Mammalian Phenotype Level 4 2024
Set type: genes associated with a phenotype
Resource: http://www.informatics.jax.org/

Genes (49):
Abcb10 Adamtsl3 Ank2 Apln Atp2a2 Bub1b Cand1 Casq2 Cdk5rap1 Cmtm3 Creg1 Dsp Dusp14 Emd Flt1 Glrx3 Gpr22 Hrc Inpp5f Itgb3 Klf15 Ldb3 Map3k1 Mapk8 Mecp2
Mir22 Mlip Mybpc3 Myl2 Mylk3 Myoz2 Nebl Nek6 Nox4 Obscn Pla2g4a Plce1 Plin5 Ppargc1a Raf1 Rassf1 Ryr2 Sod3 Tcap Tcf25 Thbs4 Timm50 Timp3 Trpm2
